glycogen storage disease V
Mus musculus, Alliance of Genome Resources disease annotations

A glycogen storage disease that is characterized by onset of exercise intolerance and muscle cramps in childhood or adolescence and that has material basis in homozygous or compound heterozygous mutation in the PYGM gene, which encodes muscle glycogen phosphorylase, on chromosome 11q13.

Identifier: DOID:2746
Synonyms: glycogenosis 5; glycogen storage disease 5; Glycogen Storage Disease Type 5; glycogen storage disease type V; GSD5; GSD V
Parent terms: is a autosomal recessive disease; is a glycogen storage disease
Evidence codes: IEA electronic annotation; TAS traceable author statement

Associated genes (2):
- Hif1a (hypoxia inducible factor 1, alpha subunit): implicated, TAS (Hif1a<tm3Rsjo>) PMID:15328538
- Pygm (muscle glycogen phosphorylase): implicated, TAS (Pygm<tm1.1Adru>) PMID:22730558 | implicated via orthology, IEA based on PYGM (Hsa)
